coreceptor activity
Caenorhabditis elegans, Gene Ontology annotations

Combining with an extracellular or intracellular messenger, and in cooperation with a nearby primary receptor, initiating a change in cell activity.

Identifier: GO:0015026
Parent terms: is a signaling receptor activity
Aspect: molecular function
Evidence codes: IBA biological aspect of ancestor; IEA electronic annotation

Genes annotated directly (2):
- glr-7 (GLutamate Receptor family (AMPA)): enables, IEA
- drag-1 (Repulsive guidance molecule B homolog drag-1): enables, IBA
